ovarian follicle atresia (GO:0001552)
Mus musculus, miEAA, GO Annotations indirect mature

microRNAs (2):
mmu-miR-17-5p, mmu-miR-223-3p
